Organism: Homo sapiens
Source: miEAA, miRPathDB GO Cellular component mature

microRNAs (1):
- hsa-miR-106b-3p

microRNA set: nuclear pore nuclear basket
